Abnormal Palatine Bone Morphology MP:0005249
Mus musculus, Enrichr library MGI Mammalian Phenotype Level 4 2024

Set type: genes associated with a phenotype
Resource: http://www.informatics.jax.org/

Genes (16):
Alx1, Anxa1, Baz1b, Crkl, Dlx2, Ednra, Fgfr1, Fgfr2, Foxi3, Gsc, Ihh, Pkdcc, Prtg, Tcof1, Tmem107, Wdr19
